microRNA set: RP11-386M24.5
Species: Homo sapiens
Database: miEAA, NPInter mature

microRNAs (3):
- hsa-miR-326
- hsa-miR-330-3p
- hsa-miR-760
